Term: Fraser syndrome
Species: Homo sapiens
Database: DISEASES (Jensen lab), knowledge channel; confidence from 1 to 5
Description: A syndrome characterized by cryptophthalmos, syndactyly, ambiguous genitalia, laryngeal and genitourinary malformations, oral clefting, and mental retardation that has material basis in homozygous or compound heterozygous mutation in the FRAS1 gene on chromosome 4q21, the FREM2 gene on chromosome 13q13, or the GRIP1 gene on chromosome 12q14.
Identifier: DOID:0090001
Synonyms: cryptophthalmos-syndactyly syndrome; cryptophthalmos with other malformations
Parent terms: is a autosomal recessive disease; is a cryptophthalmia; is a syndactyly; is a syndrome; is a Urogenital Abnormalities; is a Multiple Abnormalities; is a Respiratory System Abnormalities

Genes annotated directly (3):
- FREM2 (FRAS1 related extracellular matrix 2): confidence 5, MedlinePlus
- FRAS1 (Fraser extracellular matrix complex subunit 1): confidence 5, MedlinePlus
- GRIP1 (glutamate receptor interacting protein 1): confidence 5, MedlinePlus
